# positive regulation of hepatocyte proliferation

Organism: Sus scrofa
Source: Gene Ontology annotations
Aspect: biological process
Evidence codes: IEA electronic annotation; ISS sequence or structural similarity

Any process that activates or increases the frequency, rate or extent of hepatocyte proliferation.

Genes annotated directly (3):
- MDK (midkine): involved in, IEA
- PTN (pleiotrophin): involved in, ISS; IEA
- TNFAIP3 (TNF alpha induced protein 3): involved in, IEA

Identifier: GO:2000347
Parent terms: is a positive regulation of epithelial cell proliferation; is a regulation of hepatocyte proliferation
Regulates: positively regulates hepatocyte proliferation
